GO term: histone H3K27me3 reader activity
Species: Macaca mulatta
Database: Gene Ontology annotations
Description: A histone reader that recognizes a histone H3 trimethylated at lysine 27.
Identifier: GO:0061628
Parent terms: is a histone H3 reader activity
Aspect: molecular function
Evidence codes: IBA biological aspect of ancestor; IEA electronic annotation

Genes annotated directly (6):
- CDY (chromodomain protein, Y-linked): enables, IBA
- CDYL (chromodomain Y like): enables, IBA
- HDGFL2 (HDGF like 2): enables, IEA; IBA
- LOC106995435 (testis-specific chromodomain protein Y 2-like): enables, IBA
- TAF1 (TATA-box binding protein associated factor 1): contributes to, IEA
- TAF7 (TATA-box binding protein associated factor 7): contributes to, IEA

Genes annotated directly: enables, IEA (6):
- CBX4 (chromobox 4)
- CBX8 (chromobox 8)
- CDYL2 (chromodomain Y like 2)
- CHD5 (chromodomain helicase DNA binding protein 5)
- H1-2 (H1.2 linker histone, cluster member)
- LRWD1 (leucine rich repeats and WD repeat domain containing 1)
